GO term: (R,R)-butanediol dehydrogenase activity
Species: Homo sapiens
Database: Gene Ontology annotations
Description: Catalysis of the reversible reaction: (R,R)-butane-2,3-diol + NAD+ = (R)-acetoin + NADH + H+.
Identifier: GO:0000721
Parent terms: is a oxidoreductase activity, acting on the CH-OH group of donors, NAD or NADP as acceptor
Aspect: molecular function
Evidence codes: EXP inferred from experiment; IEA electronic annotation

Genes annotated directly (1):
- SORD (sorbitol dehydrogenase): enables, EXP PMID:3365415; IEA
